# FBXL17

Organism: Homo sapiens
Source: Harmonizome dataset Pathway Commons Protein-Protein Interactions
Set type: interacting protein
Association: protein-protein associations from low-throughput or high-throughput protein-protein interaction data
Measurement: association by data aggregation

F-box and leucine-rich repeat protein 17. Members of the F-box protein family, such as FBXL17, are characterized by an approximately 40-amino acid F-box motif. SCF complexes, formed by SKP1 (MIM 601434), cullin (see CUL1; MIM 603134), and F-box proteins, act as protein-ubiquitin ligases. F-box proteins interact with SKP1 through the F box, and they interact with ubiquitination targets through other protein interaction domains (Jin et al., 2004 [PubMed 15520277]).[supplied by OMIM, Mar 2008] (NCBI Entrez Gene Database, 64839)

Genes (8):
BACH1, CUL1, CUL3, SKP1, SUFU, UBC, ZBTB10, ZBTB18

Link: http://www.ncbi.nlm.nih.gov/gene/64839
